Set: Torticollis
Species: Homo sapiens
Database: Enrichr library PheWeb 2019
Set type: genes mapped to variants associated with a trait
Resource: http://pheweb.sph.umich.edu/

Genes (15):
TIPE3, DSEL, HACD2, USP50, MPHOSPH6, PKN2, TRPM7, MSRA, OR5V1, TSPAN11, MID1IP1, KCNA4, AEBP2, SPPL2A, AP4E1
